Organism: Gallus gallus
Source: Gene Ontology annotations
Aspect: cellular component
Evidence codes: IBA biological aspect of ancestor; IEA electronic annotation

Genes annotated directly (2):
- APOC3 (apolipoprotein C3): part of, IBA
- APOB (apolipoprotein B): part of, IEA

GO term: intermediate-density lipoprotein particle
A triglyceride-rich lipoprotein particle that typically contains APOB100, APOE and APOCs and has a density of 1.006-1.019 g/ml and a diameter of between 25-30 nm. IDL particles are found in blood and are formed by the delipidation of very-low-density lipoprotein particles (VLDL). IDL particles are removed from blood by the liver, following binding to the APOE receptor, or are converted to low-density lipoprotein (LDL).
Identifier: GO:0034363
Synonyms: IDL complex; IDL particle; intermediate-density lipoprotein complex
Parent terms: is a triglyceride-rich plasma lipoprotein particle
